GO term: transmembrane receptor protein tyrosine kinase inhibitor activity
Species: Gallus gallus
Database: Gene Ontology annotations
Description: Binds to and stops, prevents or reduces the activity of a transmembrane receptor protein tyrosine kinase.
Identifier: GO:0030293
Parent terms: is a protein tyrosine kinase inhibitor activity; is a signaling receptor inhibitor activity
Aspect: molecular function
Evidence codes: IEA electronic annotation

Genes annotated directly (1):
- PTPRB (protein tyrosine phosphatase, receptor type B): enables, IEA
